Disease: Neuromuscular Diseases
Species: Homo sapiens
Database: DisGeNET, all sources
UMLS: C0027868
Class: Disease or Syndrome

Score 0.3 or more (2):
- TPI1 (triosephosphate isomerase 1)
- XK (X-linked Kx blood group antigen, Kell and VPS13A binding protein)

Score 0.1 to 0.3 (19):
RYR1, LMNA, TRPV4, DES, EMD, TTN, ACTA1, AR, DMD, DMPK, STMN1, MYH7, SGCD, SMN1, SMN2, SNRPN, SNURF, LDB3, TTN-AS1

Score below 0.1, mostly text-mined (150):
- DNM2 (dynamin 2)
- SCN4A (sodium voltage-gated channel alpha subunit 4)
- BEST1 (bestrophin 1)
- GNE (glucosamine (UDP-N-acetyl)-2-epimerase/N-acetylmannosamine kinase)
- HSPB8 (heat shock protein family B (small) member 8)
- CAPN3 (calpain 3)
- DYSF (dysferlin)
- FST (follistatin)
- CAV3 (caveolin 3)
- DAG1 (dystroglycan 1)
- FXN (frataxin)
- MSTN (myostatin)
- GDNF (glial cell derived neurotrophic factor)
- MTM1 (myotubularin 1)
- SOD1 (superoxide dismutase 1)
- CHAT (choline O-acetyltransferase)
- ACE (angiotensin I converting enzyme)
- FLNC (filamin C)
- GAA (alpha glucosidase)
- GOLGA2 (golgin A2)
- HGF (hepatocyte growth factor)
- IGF1 (insulin like growth factor 1)
- LAMA2 (laminin subunit alpha 2)
- NEB (nebulin)
- PABPN1 (poly(A) binding protein nuclear 1)
- TCAP (titin-cap)
- POMT1 (protein O-mannosyltransferase 1)
- FKRP (fukutin related protein)
- ANO5 (anoctamin 5)
- DOK7 (docking protein 7)
- CHCHD10 (coiled-coil-helix-coiled-coil-helix domain containing 10)
- AAVS1 (adeno-associated virus integration site 1)
- ACHE (acetylcholinesterase (Yt blood group))
- ACTB (actin beta)
- ERGIC1 (endoplasmic reticulum-golgi intermediate compartment 1)
- APOE (apolipoprotein E)
- APRT (adenine phosphoribosyltransferase)
- ATP7A (ATPase copper transporting alpha)
- AVP (arginine vasopressin)
- BCL2 (BCL2 apoptosis regulator)
- BDNF (brain derived neurotrophic factor)
- BGN (biglycan)
- CACNA1D (calcium voltage-gated channel subunit alpha1 D)
- CAV2 (caveolin 2)
- CHRND (cholinergic receptor nicotinic delta subunit)
- COL4A1 (collagen type IV alpha 1 chain)
- COL15A1 (collagen type XV alpha 1 chain)
- DAP (death associated protein)
- DCTN1 (dynactin subunit 1)
- ACSL4 (acyl-CoA synthetase long chain family member 4)
- FRG1 (FSHD region gene 1)
- GFPT1 (glutamine--fructose-6-phosphate transaminase 1)
- GJB1 (gap junction protein beta 1)
- HRAS (HRas proto-oncogene, GTPase)
- HSPA4 (heat shock protein family A (Hsp70) member 4)
- HSPD1 (heat shock protein family D (Hsp60) member 1)
- HTC2 (hypertrichosis 2 (generalized, congenital))
- IGFALS (insulin like growth factor binding protein acid labile subunit)
- LRP4 (LDL receptor related protein 4)
- MAG (myelin associated glycoprotein)
- MB (myoglobin)
- MEF2A (myocyte enhancer factor 2A)
- MEF2C (myocyte enhancer factor 2C)
- MFAP1 (microfibril associated protein 1)
- MMP2 (matrix metallopeptidase 2)
- MMP9 (matrix metallopeptidase 9)
- MT-CO3 (mitochondrially encoded cytochrome c oxidase III)
- MT-CYB (mitochondrially encoded cytochrome b)
- MUSK (muscle associated receptor tyrosine kinase)
- MYH2 (myosin heavy chain 2)
- NAIP (NLR family apoptosis inhibitory protein)
- NEFL (neurofilament light chain)
- NOS1 (nitric oxide synthase 1)
- PAX7 (paired box 7)
- PDCD1 (programmed cell death 1)
- PIK3CA (phosphatidylinositol-4,5-bisphosphate 3-kinase catalytic subunit alpha)
- PIK3CB (phosphatidylinositol-4,5-bisphosphate 3-kinase catalytic subunit beta)
- PIK3CD (phosphatidylinositol-4,5-bisphosphate 3-kinase catalytic subunit delta)
- PIK3CG (phosphatidylinositol-4,5-bisphosphate 3-kinase catalytic subunit gamma)
- PLEC (plectin)
- PMP22 (peripheral myelin protein 22)
- POLG (DNA polymerase gamma, catalytic subunit)
- PTGS1 (prostaglandin-endoperoxide synthase 1)
- RPL3 (ribosomal protein L3)
- RYR3 (ryanodine receptor 3)
- ATXN1 (ataxin 1)
- SCN8A (sodium voltage-gated channel alpha subunit 8)
- SGCA (sarcoglycan alpha)
- SGCB (sarcoglycan beta)
- SGCG (sarcoglycan gamma)
- SI (sucrase-isomaltase)
- TAFAZZIN (tafazzin, phospholipid-lysophospholipid transacylase)
- TH (tyrosine hydroxylase)
- TIMP1 (TIMP metallopeptidase inhibitor 1)
- TIMP2 (TIMP metallopeptidase inhibitor 2)
- TNNT1 (troponin T1, slow skeletal type)
- VCP (valosin containing protein)
- XPO1 (exportin 1)
- CSRP3 (cysteine and glycine rich protein 3)
- PKP4 (plakophilin 4)
- KHSRP (KH-type splicing regulatory protein)
- MGAM (maltase-glucoamylase)
- USP14 (ubiquitin specific peptidase 14)
- TRIP4 (thyroid hormone receptor interactor 4)
- ECEL1 (endothelin converting enzyme like 1)
- MYOT (myotilin)
- MAD2L1BP (MAD2L1 binding protein)
- SIGMAR1 (sigma receptor chaperone 1)
- SPEG (striated muscle enriched protein kinase)
- TFG (trafficking from ER to golgi regulator)
- MICU1 (mitochondrial calcium uptake 1)
- CLP1 (cleavage factor polyribonucleotide kinase subunit 1)
- IMMT (inner membrane mitochondrial protein)
- LIAS (lipoic acid synthetase)
- STRAP (serine/threonine kinase receptor associated protein)
- KIF1B (kinesin family member 1B)
- BICD2 (BICD cargo adaptor 2)
- SYNE1 (spectrin repeat containing nuclear envelope protein 1)
- TARDBP (TAR DNA binding protein)
- MACF1 (microtubule actin crosslinking factor 1)
- FBXL4 (F-box and leucine rich repeat protein 4)
- FGF21 (fibroblast growth factor 21)
- COQ2 (coenzyme Q2, polyprenyltransferase)
- EIF3K (eukaryotic translation initiation factor 3 subunit K)
- HTRA2 (HtrA serine peptidase 2)
- ICOS (inducible T cell costimulator)
- ASCC1 (activating signal cointegrator 1 complex subunit 1)
- PLA1A (phospholipase A1 member A)
- MSTO1 (misato mitochondrial distribution and morphology regulator 1)
- MFN1 (mitofusin 1)
- DNAJC11 (DnaJ heat shock protein family (Hsp40) member C11)
- SLC7A10 (solute carrier family 7 member 10)
- SELENON (selenoprotein N)
- ADGRG6 (adhesion G protein-coupled receptor G6)
- JPH3 (junctophilin 3)
- RIC8A (RIC8 guanine nucleotide exchange factor A)
- ZNF106 (zinc finger protein 106)
- KLC2 (kinesin light chain 2)
- SYNC (syncoilin, intermediate filament protein)
- SBF2 (SET binding factor 2)
- DTNBP1 (dystrobrevin binding protein 1)
- SMDT1 (single-pass membrane protein with aspartate rich tail 1)
- PKD1L2 (polycystin 1 like 2 (gene/pseudogene))
- JSRP1 (junctional sarcoplasmic reticulum protein 1)
- KLHL40 (kelch like family member 40)
- EPGN (epithelial mitogen)
- COPD (Pulmonary disease, chronic obstructive, severe early-onset)
- KY (kyphoscoliosis peptidase)
- MIR206 (microRNA 206)
- DUX4 (double homeobox 4)
